TRIM3 (Homo sapiens): relations recorded in MSigDB transcription factor motif sets

TRIM3 has its expression controlled by ARNT; E2F1; GATA1; HIF1A; KAT2B; LEF1; MAZ; MYC; MYOD1; PAX4; SMAD4; SRF; TAL1; TCF3; TCF4.